# normal tRNA aminoacylation

Organism: Schizosaccharomyces pombe
Source: PomBase single-locus phenotype annotations

A cellular process phenotype observed in the vegetative growth phase of the life cycle in which tRNA aminoacylation, the formation of an ester bond between a tRNA molecule and an amino acid specified by the tRNA anticodon, is normal (i.e. indistinguishable from wild type).

Genes whose perturbation gives this phenotype (2):
- trm7 (tRNA 2'-O-ribose methyltransferase): trm7+ (wild_type, Knockdown, transcript expression level) PMID:29596413
- tor2 (TORC1 serine/threonine protein kinase Tor2): tor2-ts6 (amino_acid_mutation, Not assayed or wild type, gel electrophoresis) PMID:29330317

Identifier: FYPO:0006249
Synonyms: normal tRNA aminoacylation during vegetative growth; normal tRNA aminoacylation for protein translation
Parent terms: is a normal cellular process during vegetative growth
